Transcription factor: ZNF41 (zinc finger protein 41)
Species: Homo sapiens
Database: DoRothEA, low-confidence levels D and E
Confidence scale: A (highest, curated) to E (lowest, predicted from motifs or co-expression)

Confidence E, positive mode of regulation (832):
AASDH AASDHPPT ABCB10 ABI2 ABTB3 ACAD8 ACBD5 ACIN1 ACSL6 ADAM10 ADAR ADCK1 ADGRG7 ADH1A ADH4 ADIPOR1 ADK ADNP AFDN AFG1L AGGF1 AGL AGPS AKR1E2 ALKBH8
AMZ1 ANKFY1 ANKRD17 ANKRD26 ANKRD40 ANKS4B ANXA4 AP3M1 AP5M1 APC APOOL APPBP2 AQP10 AQR AREL1 ARFIP1 ARHGAP18 ARHGEF1 ARHGEF28 ARID1A ARL17B ASAH1 ASH2L ASTE1 ASXL2
ATAD2 ATF7IP ATP13A1 ATP2A1 ATP2C1 ATP8A1 ATXN7L3B AURKA B9D1 BAZ1B BBS10 BDNF BIRC2 BMAL1 BPNT1 BRCC3 BRD10 BTBD10 BTRC C10orf88 C17orf75 C19orf25 C1orf141 C1QTNF1 C2CD3
C2CD5 C5orf24 CAAP1 CACNA1D CACTIN CADM1 CADPS CALML5 CAPZA2 CARD14 CASP12 CASP2 CASP8 CASP8AP2 CBLB CCDC124 CCDC30 CCDC42 CCDC43 CCDC9B CCER2 CCNE1 CCNY CD63 CDC23
CDC40 CDK13 CDX4 CEP135 CEP192 CEP41 CEP63 CEP78 CEPT1 CES4A CFAP69 CFAP92 CGGBP1 CHD1L CHD9 CHM CHRNB4 CIMAP1C CKAP5 CLCN3 CLDN5 CLLU1-AS1 CLOCK CLTA CMTR2
CNOT10 CNOT12 COG2 COIL COL17A1 COL18A1 COL2A1 COTL1 CPE CPEB1 CPNE3 CPS1 CPSF2 CPT1C CRCT1 CSNK1D CSNK1G1 CSTF1 CTCF CTR9 CTXN3 CUL2 CUL5 CUL9 CYP19A1
CYP20A1 CYP2D6 CYP2D7 DAB2IP DBNDD1 DBR1 DBT DBX2 DCAF10 DCAF17 DCAF4 DCAF7 DCK DCLRE1A DCPH1 DCTN5 DDX11 DDX52 DDX55 DENND1B DENND2A DENR DET1 DIAPH1 DIS3L
DKK2 DLAT DLG2 DLGAP4 DNAH6 DNAJC11 DNAJC13 DNAJC16 DNM1 DPP8 DRC11 DSG3 DUS4L DUSP15 DYRK1A DZIP1 ECE1 EDRF1 ELAPOR1 ELMOD2 ENOX2 ENTPD1 EOLA1 EPHX1 EPPIN
EPPIN-WFDC6 ERBIN ERC2 ERCC4 ERVFRD-1 ESF1 ETFBKMT ETV6 EVC EXD2 EXD3 EXT1 EXTL2 EYA4 FAABTP FAAH FAM107B FAM120A FAM185A FAM222B FAM3B FAM3D FAM47B FASN FASTKD1
FASTKD3 FASTKD4 FBXO11 FBXO47 FCAR FERRY3 FGF1 FIGNL1 FILIP1 FILIP1L FOXK2 FOXL1 FPR2 FRAS1 FSAF1 GABPA GALK2 GAST GATA1 GFM2 GGCX GIN1 GIT2 GLB1L GMCL1
GNPTAB GOLGB1 GON4L GOPC GOSR1 GPAT3 GPCPD1 GPR151 GPR37L1 GPR68 GPRC5C GRIA1 GRIA2 GRSF1 GSAP GSK3B GTF2A1 GTF2A1L GTF2E1 GTF2H3 GTF2H5 GTF3C3 GTF3C4 GTPBP10 GUF1
H6PD HACD2 HARS2 HCFC2 HDHD2 HEATR5A HEATR5B HHLA2 HLA-DRB1 HLA-DRB5 HMG20A HOGA1 HPN HS6ST1 HTR3B IBTK ICE1 ID2 IDO2 IGSF10 IL11RA IL36G IMPA1 INIP INO80
INTS2 INTS7 IPO11 IPO8 IQSEC2 ITGAD JAG2 JKAMP JRKL KANK4 KBTBD11 KBTBD6 KBTBD7 KCNA7 KCNAB1 KCNIP2 KCNJ4 KDM4A KDM4B KIAA0232 KIAA0586 KIAA1210 KIF7 KIFBP KLHDC10
KLHDC2 KLHL3 KLHL42 KLHL7 KLHL9 KMT5B KRIT1 KRTAP12-3 KRTAP13-4 KRTDAP L1CAM L2HGDH L3MBTL4 LALBA LARP7 LATS1 LDLRAD4 LEO1 LGALS3BP LIF LIMS2 LINS1 LMBRD2 LONRF2 LRP5L
LSM5 LTN1 LY86 LY9 LYRM2 LYRM7 LZTR1 MACC1 MACF1 MAG MAGEA11 MAGEA8 MAL MANEA MAP2K4 MAPK7 MAU2 MBLAC2 MCM9 MCPH1 MDGA2 MED1 MED20 MED23 MED24
MEIOSIN METTL4 MGA MIA3 MICAL3 MIMS1 MIPOL1 MIS12 MKKS MMAA MMS19 MPDZ MRC2 MRPL1 MRPL19 MRPL30 MRPL35 MRPL42 MRPS31 MRS2 MS4A12 MSANTD4 MSH6 MSL1 MSL2
MSLN MSRA MTCH1 MTERF1 MTERF3 MTIF2 MTMR9 MTNAP1 MTO1 MTOR MTRES1 MTX3 MUC12 MYBPC1 NCBP1 NCBP3 NCOA2 NCOA3 NCOA4 NCOA6 NDRG2 NDRG3 NDUFS3 NEU4 NEURL2
NEUROG3 NFYA NFYB NID1 NIF3L1 NMD3 NME6 NMNAT1 NOL6 NOL8 NPB NRBP2 NSD1 NSD2 NSL1 NSUN3 NTSR2 NUP42 NVL NXF3 OARD1 OCIAD1 OCIAD2 OLFM1 OPA1
OR10G3 OR10R2 OR2A1 OR8K1 ORC3 ORC4 OSBPL11 OSCAR OSTC OXNAD1 PABIR1 PAN2 PARG PAX7 PAXIP1 PBRM1 PC PCBP2 PCDHA1 PCLAF PCNX2 PCNX4 PCYT1A PDCD1LG2 PDCD4
PDE3A PDGFD PDIK1L PEDS1 PELI1 PFKFB1 PGAP2 PGAP3 PGBD2 PGBD4 PGCKA1 PGGT1B PHAX PHF14 PHF6 PHF7 PHKB PHOX2A PI4K2A PIGM PIRT PKN2 PLA2G12B PLA2G4B PLD5
PLEKHH3 PLPBP PLPPR3 PNPLA3 POGK POGLUT1 POLH POLI POLR3B PON1 PON3 POU3F2 PPARA PPARG PPID PPP1R13L PRR14L PRR34 PRSS3 PRSS36 PTAFR PTCD2 PTCD3 PTCH1 PTER
PTMS PTPMT1 PTPN4 PTPRT PUS7L PWWP2A QRSL1 QTRT2 R3HDM1 RAB42 RABL3 RAD17 RAD50 RAD51D RALGAPB RANBP6 RAPGEF4 RARS2 RASSF5 RB1 RBBP5 RBL1 RBM18 RBM45 RBM48
RCHY1 RDX REM1 REM2 RESF1 REST REV3L RFPL2 RHOG RIC8B RNASEL RNF14 ROBO3 RPGRIP1 RPL7L1 RPP14 RPS6KA1 RSPO3 RYR1 S100A16 S100PBP S1PR3 SACM1L SAMD9 SCAF11
SCAMP5 SCGB1D1 SCGB1D2 SCGB1D4 SCO1 SCRN3 SCYL3 SDE2 SDHC SDK1 SEC14L6 SENP8 SEPHS1 SERPINA1 SERPINA3 SET SETDB1 SETMAR SH2B1 SH3PXD2A SH3RF2 SHANK2 SHISA3 SHQ1 SIDT1
SIGLEC10 SIGLEC6 SIKE1 SIRT5 SLC12A9 SLC14A1 SLC17A2 SLC18B1 SLC25A15 SLC25A16 SLC25A34 SLC25A40 SLC25A46 SLC26A6 SLC26A7 SLC30A5 SLC30A6 SLC35A5 SLC35B1 SLC35B3 SLC35B4 SLC35D1 SLC36A3 SLC4A1AP SLC71A1
SLC7A14 SLF2 SMAD1 SMARCA2 SMARCAD1 SMC1A SMC2 SMC6 SMG7 SNAPC3 SNPH SNRNP70 SNX6 SOCS6 SORBS1 SOS2 SOX11 SPACA6 SPAG11B SPAST SPG11 SPG7 SPHK1 SPHK2 SPIDR
SPIRE2 SPRR1B SPX SPZ1 SRBD1 SRCIN1 SRL SRRD SRSF6 STAM2 STARD7 STMN2 SUCLG1 SUCO SULT2B1 SUPT7L SYNJ2BP TAC4 TAF4 TAF8 TAP1 TAS2R1 TASOR TBCCD1 TBX3
TCAIM TCEANC2 TEFM TELO2 TESC TFCP2 TFF1 THAP1 THAP4 THAP9 THEM4 THEMIS THNSL1 THOC5 TIA1 TIMM21 TIRAP TLNRD1 TMC2 TMEM184C TMEM209 TMEM260 TMEM43 TMOD4 TMX3
TNN TNNT3 TOGARAM1 TOMM70 TOPBP1 TOR4A TP53AIP1 TP53I11 TP53INP1 TRAPPC13 TRAPPC8 TREM1 TRIM37 TRIM46 TRIM54 TRIP11 TRIP4 TRMT13 TRMT1L TRMT2B TRMT61B TRPM8 TRPV6 TRUB1 TSLIG3B
TSN TSPAN18 TSPAN31 TTC7B TTLL9 TUBGCP4 TUNAR U2SURP UBA3 UBE2E1 UBE3B UBE3C UBE4A UEVLD UPRT USF3 USP28 USP33 UTP14C VANGL1 VAPB VMA12 VPS13A VPS35 VPS45
VPS4B VPS50 VTA1 VWA3A VWA3B VWA5B2 VWA8 WAS WDR11 WDR86 WFDC12 WIPF2 WIZ WNK4 WWC2 WWP1 XAGE3 XIAP XIRP1 XPO4 YARS2 YTHDF3 ZBTB14 ZBTB22 ZBTB24
ZBTB41 ZC3H13 ZCCHC4 ZFP3 ZFP90 ZFYVE28 ZKSCAN5 ZMYM1 ZNF180 ZNF181 ZNF189 ZNF2 ZNF202 ZNF215 ZNF225 ZNF234 ZNF235 ZNF253 ZNF264 ZNF268 ZNF28 ZNF300 ZNF317 ZNF320 ZNF335
ZNF33B ZNF37A ZNF382 ZNF429 ZNF45 ZNF470 ZNF480 ZNF507 ZNF510 ZNF518A ZNF518B ZNF529 ZNF540 ZNF544 ZNF549 ZNF557 ZNF567 ZNF594 ZNF619 ZNF620 ZNF623 ZNF626 ZNF641 ZNF677 ZNF75A
ZNF772 ZNF808 ZNF879 ZSCAN12 ZSCAN20 ZSCAN29 ZSCAN5A
